excitatory synapse
Homo sapiens, Harmonizome dataset GO Cellular Component Annotations

A synapse in which an action potential in the presynaptic cell increases the probability of an action potential occurring in the postsynaptic cell. (Gene Ontology, GO_0060076)

Link: http://amigo.geneontology.org/amigo/term/GO:0060076
Set type: cellular component
Association: gene-cellular component associations from curated gene annotations
Measurement: association by literature curation

Genes (22):
- ACTR3 (actin related protein 3)
- ELFN1 (extracellular leucine rich repeat and fibronectin type III domain containing 1)
- LRRC4 (leucine rich repeat containing 4)
- NLGN3 (neuroligin 3)
- SYT1 (synaptotagmin 1)
- LRRTM1 (leucine rich repeat transmembrane neuronal 1)
- LRRTM2 (leucine rich repeat transmembrane neuronal 2)
- FGFR2 (fibroblast growth factor receptor 2)
- SYP (synaptophysin)
- SRPX2 (sushi repeat containing protein X-linked 2)
- GRIN1 (glutamate ionotropic receptor NMDA type subunit 1)
- SLC17A7 (solute carrier family 17 member 7)
- NETO1 (neuropilin and tolloid like 1)
- NTRK2 (neurotrophic receptor tyrosine kinase 2)
- DLG4 (discs large MAGUK scaffold protein 4)
- SYNDIG1 (synapse differentiation inducing 1)
- BSN (bassoon presynaptic cytomatrix protein)
- NLGN4X (neuroligin 4 X-linked)
- SHANK1 (SH3 and multiple ankyrin repeat domains 1)
- ITGA3 (integrin subunit alpha 3)
- HOMER1 (homer scaffold protein 1)
- NLGN1 (neuroligin 1)
